Gene set: Type I diabetes mellitus
Species: Mus musculus
Database: Enrichr library KEGG 2019 Mouse
Set type: genes taking part in a curated pathway
Resource: https://www.kegg.jp/

Genes (68):
Cd28, Cd80, Cd86, Cpe, Fasl, Fas, Gad1, Gad2, Gzmb, H2-Aa, H2-Ab1, H2-D1, H2-DMa, H2-DMb1, H2-DMb2, H2-Ea, H2-Eb1, H2-K1, H2-L, H2-M1, H2-M10.1, H2-M10.2, H2-M10.3, H2-M10.4, H2-M10.5,
H2-M10.6, H2-M11, H2-M2, H2-M3, H2-M5, H2-M9, H2-Oa, H2-Ob, H2-Q1, H2-Q10, H2-Q2, H2-Q4, H2-Q6, H2-Q7, H2-Q8, H2-Q9, H2-T10, H2-T11-ps, H2-T13, H2-T18, H2-T22, H2-T23, H2-T24, H2-T25, H2-T27,
H2-T3, H2-T5, H2-T7, Hspd1, Ica1, Ifng, Il12a, Il12b, Il1a, Il1b, Il2, Ins1, Ins2, Lta, Prf1, Ptprn, Ptprn2, Tnf
